PD079061
Homo sapiens, Probes & Drugs

Targets (4):
- KMT2A (lysine methyltransferase 2A): biochemical pActivity 5.95
- MAPT (microtubule associated protein tau): biochemical pActivity 5.1
- MEN1 (menin 1): biochemical pActivity 5.95
- RORC (RAR related orphan receptor C): biochemical pActivity 4.65
